ITPKB deficiency
Homo sapiens, GenCC gene-disease validity submissions

Identifier: MONDO:0800140

Genes (1):
- ITPKB (inositol-trisphosphate 3-kinase B): limited (autosomal recessive, ClinGen) PMID:14517551 PMID:22981169
